Disease: Recurrent sinusitis
Species: Homo sapiens
Database: DisGeNET, all sources
UMLS: C0581354
Class: Disease or Syndrome

Score 0.1 to 0.3 (39):
- ACP5 (acid phosphatase 5, tartrate resistant)
- CD19 (CD19 molecule)
- LRBA (LPS responsive beige-like anchor protein)
- CR2 (complement C3d receptor 2)
- FCGR3A (Fc gamma receptor IIIa)
- CFI (complement factor I)
- IGHM (immunoglobulin heavy constant mu)
- MGP (matrix Gla protein)
- NCF4 (neutrophil cytosolic factor 4)
- NFKB2 (nuclear factor kappa B subunit 2)
- SPAG1 (sperm associated antigen 1)
- DNAH11 (dynein axonemal heavy chain 11)
- UNC119 (unc-119 lipid binding chaperone)
- KMT2B (lysine methyltransferase 2B)
- TNFRSF13B (TNF receptor superfamily member 13B)
- DNAAF11 (dynein axonemal assembly factor 11)
- IL17RA (interleukin 17 receptor A)
- ICOS (inducible T cell costimulator)
- SH3KBP1 (SH3 domain containing kinase binding protein 1)
- IL21R (interleukin 21 receptor)
- NME8 (NME/NM23 family member 8)
- ZMYND10 (zinc finger MYND-type containing 10)
- HYDIN (HYDIN axonemal central pair apparatus protein)
- DNAAF5 (dynein axonemal assembly factor 5)
- ODAD2 (outer dynein arm docking complex subunit 2)
- DNAAF2 (dynein axonemal assembly factor 2)
- CFAP298 (cilia and flagella associated protein 298)
- DNAI2 (dynein axonemal intermediate chain 2)
- USB1 (U6 snRNA biogenesis phosphodiesterase 1)
- DOCK8 (dedicator of cytokinesis 8)
- DRC2 (dynein regulatory complex subunit 2)
- RSPH1 (radial spoke head component 1)
- ODAD1 (outer dynein arm docking complex subunit 1)
- TNFRSF13C (TNF receptor superfamily member 13C)
- DNAAF6 (dynein axonemal assembly factor 6)
- DNAAF4 (dynein axonemal assembly factor 4)
- RNF168 (ring finger protein 168)
- GAS2L2 (growth arrest specific 2 like 2)
- RSPH4A (radial spoke head component 4A)

Score below 0.1, mostly text-mined (2):
PTGDS, HPGDS
